# mir199a3p

Organism: Homo sapiens
Source: Harmonizome dataset GeneRIF Biological Term Annotations
Set type: biological term
Association: gene-biological term associations from literature-supported statements describing functions of genes
Measurement: association by literature curation

Genes (17):
- MIR199A2 (microRNA 199a-2)
- CD44 (CD44 molecule (IN blood group))
- MIR199A1 (microRNA 199a-1)
- MIR1908 (microRNA 1908)
- MIR451A (microRNA 451a)
- MIR193B (microRNA 193b)
- NR1H4 (nuclear receptor subfamily 1 group H member 4)
- MIR195 (microRNA 195)
- ZHX1 (zinc fingers and homeoboxes 1)
- STK11 (serine/threonine kinase 11)
- APOE (apolipoprotein E)
- MET (MET proto-oncogene, receptor tyrosine kinase)
- AURKA (aurora kinase A)
- MIR320C1 (microRNA 320c-1)
- MIR143 (microRNA 143)
- MIR21 (microRNA 21)
- HGF (hepatocyte growth factor)
